microRNA set: rno04620 Toll like receptor signaling pathway
Species: Rattus norvegicus
Database: miEAA, miRWalk Pathways mature

microRNAs (3):
rno-miR-290, rno-miR-24-3p, rno-miR-384-5p
